LMX1B (LIM homeobox transcription factor 1 beta)
Homo sapiens, ChEA3 tissue library, breast

Content: genes co-expressed with the factor in samples of this tissue

Co-expressed genes (300):
GOLGA2, PGLYRP2, IRX5, STARD10, RALGPS1, SRMS, ABCD3, FAAH, CHDH, RERG, ROGDI, CACFD1, TSKU, ARHGEF16, THSD4, CELSR1, NPY5R, ELAPOR1, C1orf226, SH3GLB2, ABCA3, CAMSAP3, NECTIN2, TJP3, FNBP1L,
PIGQ, KCNJ11, WBP1, ARSD, PLPP5, PLEKHA6, CASZ1, NUMA1, PPP1R37, ZMAT4, RAB17, LRRN2, RUSF1, NHSL3, RAB11FIP3, ZNF213, IRX3, ZER1, IFT140, TMC4, LRSAM1, FOXA1, HDAC11, EEIG1, CERS4,
MAPT, PBX1, KRTCAP3, BCAM, PLEKHH3, PAK4, P4HTM, AFF3, PRSS8, DDHD2, ZNF687, PROB1, LRIG1, CA12, VAV3, TBC1D9, AKR7A3, PDLIM3, RAB11FIP1, SPDEF, SLC26A1, ZNF768, CLPSL2, RAB40C, GAA,
ARHGEF10L, CNNM3, SYNE4, RNF31, PRR36, DNALI1, AL049829.1, DOK7, HHAT, KDM4B, SPINK13, ZBTB7B, TNRC18, WDR24, DDR1, TOM1L2, KATNIP, WFS1, KIAA0319L, TMEM125, FAM234B, HID1, ATP13A2, THNSL2, FAM234A,
SSH3, RET, EVL, MMP26, RUNDC1, TESMIN, LMF1, IRF2BP1, SLC22A17, MGRN1, AP1G2, PSD4, PPP1R26, ZG16B, GAK, RP5-862K6.4, IFT122, BRF1, SLC52A3, ABCA2, CISH, DTX3, R3HDM2, ARVCF, NCOA1,
CGN, WDR6, ERBB3, RABEP2, MAGED2, ASB13, SEMA4C, ZNF467, GATA3, RGL2, CRACDL, FZD7, CNKSR1, ZNF703, MCRIP2, TSC2, TTC39A, ATP6AP1, RAB11FIP4, TFF3, TP53I11, ERLIN2, MEIS3, RHOB, OBSL1,
KCNS3, CPLX1, EFHD1, ADCY1, MYB, SLC2A10, NHERF1, ZNF444, CACNB3, SHROOM2, FAM174B, SREBF1, PGAP6, PATZ1, IGFBP2, SLC44A3, SGSM2, PACS2, KDF1, ABAT, DTNB, BBS1, SIX5, CELSR2, CXXC5,
REPIN1, DNAJB2, HS1BP3, MYH14, SPRYD3, BHLHE40, RHBDD2, SLC67A1, ARFGEF3, ZNRF2P3, LMO1, FBXW4, WDTC1, CDC42BPG, RAI1, FCSK, RAI2, ULK1, DACH1, PDZK1, CDAN1, MED25, ANAPC2, TBC1D10B, SLC7A8,
IGSF8, PLXNB1, CNNM4, DGKQ, SFTPD, ILDR1, PFKL, LTBP3, PTOV1, ANXA9, NOXA1, ARHGEF19, GRK2, PICK1, EHMT1, RHBDF1, CLCN7, MCF2L, MRTFB, TLE2, CYB561, SEC16A, ACVR1B, ARHGAP8, PLPBP,
CRIP2, PTPA, NHLRC4, AC005077.14, TNRC18P1, KIF12, XBP1, SLC25A29, ZNF205, NKAIN1, HEY2, CT62, HPN, CTBP1, TLCD4, ZNF609, RHOT2, ZNF512B, IDUA, SLC9A1, AMDHD2, KLHDC9, SLC12A7, B4GALNT3, EHMT2,
GLYR1, SLC44A4, ENTPD8, NPEPL1, ICA1, MBD6, PRRT3, RARA, RABL6, RBBP8NL, SIGIRR, RTN4RL1, MZF1, GDI1, GLUL, CLSTN2, AKAP8L, TSPOAP1, NPDC1, CDC50B, ZNF646, GARNL3, PRR12, EME2, INTS1,
MAU2, LLGL2, LRCH4, NUDT16L1, NPY1R, PPP1R13B, SPATA20, EPHB4, ABCG1, SCUBE2, NSD3, ADORA1, LMTK3, DPP7, ESRP2, CERS6, CMYA5, SLC27A3, IQCE, STK36, NME3, PRR15, AC013410.2, RXRA, TELO2
